Organism: Drosophila melanogaster
Source: Alliance of Genome Resources curated wild-type expression

Genes expressed here (1):
- Scr (Sex combs reduced): (larval stage, RNA in situ) PMID:2450726

Structure: adepithelial cell of mesothoracic leg disc
Adepithelial cell associated with the mesothoracic leg imaginal disc.
Identifier: FBbt:00003226
Synonyms: adepithelial cell of ventral mesothoracic disc
Parent terms: is a adepithelial cell of leg disc; part of larval mesothoracic segment
